Organism: Macaca mulatta
Source: Gene Ontology annotations
Aspect: molecular function
Evidence codes: IEA electronic annotation

Genes annotated directly (2):
- EP300 (E1A binding protein p300): enables, IEA
- CREBBP (CREB binding protein): enables, IEA

GO term: histone H3K18 acetyltransferase activity
Catalysis of the reaction: acetyl-CoA + histone H3 L-lysine (position 18) = CoA + histone H3 N6-acetyl-L-lysine (position 18).
Identifier: GO:0043993
Synonyms: histone acetylase activity (H3-K18 specific); histone acetyltransferase activity (H3-K18 specific); histone H3-K18 acetyltransferase activity; histone lysine N-acetyltransferase activity (H3-K18 specific)
Parent terms: is a histone H3 acetyltransferase activity
